# dipeptidyl-peptidase activity

Organism: Arabidopsis thaliana
Source: Gene Ontology annotations
Aspect: molecular function
Evidence codes: IBA biological aspect of ancestor; IDA direct assay; IEA electronic annotation

Catalysis of the hydrolysis of N-terminal dipeptides from a polypeptide chain.

Genes annotated directly (2):
- AT5G24260 (prolyl oligopeptidase family protein): enables, IBA
- NUDT3 (nudix hydrolase homolog 3): enables, IDA PMID:27467751; IEA; IBA

Identifier: GO:0008239
Parent terms: is a exopeptidase activity
